acetate conversion to acetyl-CoA
Homo sapiens, HumanCyc, ConsensusPathDB

Genes (3):
ACSS1 ACSS3 ACSS2
